Organism: Rattus norvegicus
Source: TransmiR v3, literature

Repressed microRNAs (1):
- rno-mir-30d: PC12, ChIP; PMID 35655056

Transcription factor: Stat3 (signal transducer and activator of transcription 3)
